Set: Intestinal Adenocarcinoma
Species: Homo sapiens
Database: Harmonizome dataset DisGeNET Gene-Disease Associations
Link: https://www.disgenet.org/browser/0/1/0/C0948209
Set type: disease
Association: gene-disease associations curated from genetic association studies
Measurement: genetic association by data aggregation from genome-wide association and other genetic association studies

Genes (10):
- IDH1 (isocitrate dehydrogenase (NADP(+)) 1)
- CABLES1 (Cdk5 and Abl enzyme substrate 1)
- IDH2 (isocitrate dehydrogenase (NADP(+)) 2)
- MYC (MYC proto-oncogene, bHLH transcription factor)
- APC (APC regulator of Wnt signaling pathway)
- CD274 (CD274 molecule)
- CDH1 (cadherin 1)
- KRAS (KRas proto-oncogene, GTPase)
- LIN28A (lin-28 RNA binding posttranscriptional regulator A)
- ERBB2 (erb-b2 receptor tyrosine kinase 2)
